CAL-72
Homo sapiens, Harmonizome dataset COSMIC Cell Line Gene Mutation Profiles

Human osteosarcoma cell line, established from a chemotherapy-resistant tumor sample obtained from the left knee of a 10-year-old boy with anaplastic osteoblastic sarcoma (Rosen grade IIB) in 1989. (BRENDA Tissue and Enzyme Source Ontology, BTO_0002089)

Set type: cell line
Association: gene-cell line associations by mutation of gene in cell line
Measurement: gene mutation by data aggregation

Genes (631):
A2M, ABCA1, ABCB1, ABL1, ABL2, ACLY, ACOT4, ACOX2, ACSM2A, ACSM2B, ADAM11, ADAMTS4, ADGRV1, ADIPOQ, AFAP1L2, AGAP1, AGBL1, AGL, AIF1L, AK9, AKAP11, AKR1B1, AKR7L, ALK, ANGPT1,
ANK3, ANKHD1, ANKHD1-EIF4EBP3, ANKRD20A4P, ANKRD26, ANKRD31, ANKRD53, ANO7, APBA3, APEH, ARAP2, ARCN1, ARHGAP30, ARHGAP35, ARID1A, ARID1B, ASB1, ASB4, ATG9B, ATP11A, ATP2B2, BCORL1, BGN, BICDL2, BIRC6,
BOLL, BRD8, BRINP2, BSPRY, BTN2A2, BTNL3, C6, C8B, CACNA1H, CACNA2D4, CACNB4, CACNG7, CADPS, CAMSAP1, CAP1, CAPN7, CARHSP1, CASQ1, CBY2, CCDC160, CCDC183, CCDC33, CCDC85A, CCDC88A, CCHCR1,
CCNB1, CCR1, CD1E, CD2AP, CD300C, CD63, CDH4, CDHR5, CDK11A, CDK11B, CDK18, CELSR2, CELSR3, CFAP43, CFAP44, CFAP46, CFB, CFI, CHAF1A, CHD3, CHD4, CHRD, CHRDL1, CIMIP2A, CKAP2L,
CLEC4D, CMYA5, CNTNAP2, COBLL1, COL11A1, COL18A1, COL4A2-AS2, COL4A3, COL7A1, COLEC12, COQ7, CORO1B, CPNE8, CREB3, CSE1L, CSGALNACT2, CSMD1, CTDSP1, CTIF, CTNNA3, CTRC, CUL9, CWC22, CXCR2, CYLC1,
CYP11A1, CYP2C19, CYP2E1, CYP3A7, DARS2, DCDC2C, DCHS2, DCTN6, DDC, DDR2, DENND1A, DEPDC1, DGCR6L, DHCR7, DHX9, DIAPH3, DLEC1, DLG4, DLG5, DMBT1, DMD, DNAAF19, DNAH14, DNASE2B, DSCAM,
DSCC1, DST, DTHD1, DTX2, DUOX2, DYNC2H1, ECM1, EFCAB8, EFHC1, EFS, EIF4ENIF1, ELF1, ELF4, EMC9, EPPK1, ERCC2, ERVW-1, ETFA, EYS, FAH, FAM131A, FAM182A, FAM234A, FAM43B, FAM47A,
FBLN2, FBXW10, FCGBP, FCGRT, FHIP2B, FKBP1C, FLG, FLG2, FLNA, FLNB, FOLR3, FOXD4, FOXD4L1, FOXK2, FRG1, FRMPD3, FRMPD4, FRY, FRYL, FSD2, FSIP2, FXYD5, GATA3, GBP6, GFI1B,
GIMAP1, GJC1, GLDC, GLIS3, GNAI2, GNB3, GOLGA8G, GOLGA8H, GOLGB1, GPA33, GPALPP1, GPR158, GPR37L1, GPR82, GPRC5A, GRHL2, GRIK1, GRIN3A, GRIN3B, GRM7, GSTA2, GSTM2, GSTO2, GTF2E2, H3C13,
HGS, HLA-DPB1, HLA-DRB1, HPN, HPS4, HSD17B1, HTR1D, HTT, HYAL2, HYDIN, IDO1, IFT56, IFT70A, IGSF22, IL16, IL18RAP, INPPL1, INTS6L, ITK, KALRN, KAT2A, KAT6B, KCNH8, KCNJ5, KCNN2,
KCNU1, KDELR1, KDM3A, KDM3B, KIAA1671, KIAA1755, KIF17, KIF20B, KIF4B, KIR2DL3, KIRREL1, KLF12, KMT2C, KRT13, KRT19, KRTAP10-6, KRTAP4-11, KRTAP4-2, KRTAP4-6, KRTAP5-10, KRTAP9-1, KRTAP9-7, L3MBTL1, LAMA2, LAMA3,
LAMA5, LARP1B, LCE6A, LCN15, LGR5, LIFR, LILRA1, LILRA2, LILRA3, LILRB2, LILRB3, LONP1, LPA, LRCH1, LRP1B, LRPPRC, LRRC37A, LRRC75A, LRRD1, LRRK1, LRRTM2, LRSAM1, LY9, MAEL, MAP3K19,
MAP3K4, MAP7D1, MAPK8IP3, MARCHF10, MARF1, MASTL, MATK, MCC, MCF2L2, MCOLN2, MDN1, MED15, MEGF8, METRNL, MINDY4, MITF, MMRN1, MROH7, MRPL44, MSH3, MSLNL, MSS51, MST1R, MTMR3, MTPAP,
MUC12, MUC16, MUC17, MUC19, MUC3A, MUC3B, MUC4, MYADM, MYH1, MYH6, MYLK2, MYO18B, MYO19, MYO5C, MYT1L, NAV3, NCF2, NCKAP5, NEB, NFKBID, NFXL1, NGB, NLRC3, NOD1, NOP58,
NOTCH1, NOTCH2, NPHP4, NPR1, NRBF2, NRN1L, NT5C1A, NUDT21, NUP107, NUP210, NUP54, NWD1, OBSCN, ODF2, OLFML2B, OR10G9, OR10H2, OR10W1, OR14A16, OR2AG1, OR2K2, OR2L1P, OR2T33, OR2T6, OR4C16,
OR52N5, ORM1, OTOGL, OTOP1, OTUD3, OVCH1, OVGP1, OVOL3, PADI2, PAM, PARM1, PARP3, PARP6, PARP9, PAX4, PCDHA12, PCDHA3, PCDHB13, PCDHB14, PCDHGA10, PCLO, PCMTD1, PCSK1, PDCD11, PDE1B,
PDE9A, PDF, PDXDC1, PEG3, PEX16, PFKL, PGD, PHAX, PHKB, PI4KA, PI4KB, PIAS1, PIEZO2, PIF1, PIGW, PIK3R5, PKD2L1, PKHD1, PKP4, PLEKHA4, PLEKHG3, PLEKHM1, PLIN3, PMFBP1, PML,
PMS2P1, POLR1A, POM121, POMC, PON2, PPFIA1, PPFIA4, PPP1R12C, PPP1R9A, PPRC1, PPT1, PRICKLE3, PRIM2, PRR19, PRRC2A, PRRC2C, PRRG4, PRSS22, PRSS3, PSMD1, PTCH2, PTGES2, PTGR1, PTPN4, PTPRE,
PTPRG, PTPRR, PUS10, RAB11FIP1, RASGEF1C, RBBP6, RBM19, RBMXL3, RECK, REST, RETSAT, RGL1, RGP1, RGPD3, RGPD4, RHPN2, RNF213, RNF5, RNPS1, ROCK1, RP1L1, RPE65, RPL17P39, RPL3L, RUSC2,
RYR3, SBF1, SCN10A, SCN11A, SCN1B, SCN5A, SDK1, SEMA4G, SEMA6A, SH2D4A, SH3PXD2A, SHC1, SHQ1, SIGLEC15, SIPA1L3, SKOR2, SLC10A1, SLC20A2, SLC25A26, SLC25A33, SLC26A6, SLC27A2, SLC36A2, SLC6A12, SLC75A1,
SLITRK1, SLMAP, SMG7, SMG9, SMTN, SNTB1, SPAG1, SPDYE1, SPOPL, SPRYD3, SPTBN4, SQLE, ST6GALNAC2, ST6GALNAC4, STK32B, STRA8, STX10, SUN3, SYNE1, SYT1, SYT15, TAF9, TAF9B, TALDO1, TBC1D17,
TBXA2R, TCFL5, TCN2, TDRD12, TDRD9, TEK, TET3, TEX14, TG, THSD4, TIMELESS, TKTL2, TLN1, TM4SF20, TMC3, TMEM131L, TMEM132C, TMEM235, TMEM270, TMEM92, TMEM94, TMPRSS13, TMPRSS15, TNC, TNRC6C,
TOX, TP53TG5, TRAPPC10, TRIM26, TRNT1, TRO, TRPM3, TRPM4, TRPV6, TRRAP, TSGA10, TSPOAP1, TTLL13, TTN, TUBA4A, TUBGCP3, U2SURP, UGT1A1, UGT2B4, UMODL1, UNC45B, UNKL, URB1, UROC1, USP31,
USP6, VAMP5, VCF2, VPS13A, VPS54, VWF, WDR18, WDR48, WDR81, WDR87, WIPF3, WWC3, XIRP2, XPC, YAP1, YDJC, YEATS4, YTHDC2, ZBP1, ZBTB5, ZC3H6, ZC3H7B, ZCCHC14, ZEB2, ZER1,
ZFHX2, ZFP82, ZFYVE28, ZIM2, ZKSCAN1, ZMYM3, ZNF117, ZNF132, ZNF154, ZNF155, ZNF280A, ZNF420, ZNF432, ZNF525, ZNF534, ZNF544, ZNF568, ZNF587, ZNF597, ZNF618, ZNF638, ZNF670, ZNF687, ZNF710, ZNF774,
ZNF812P, ZNF836, ZNF84, ZNF99, ZSCAN32, ZSWIM6
